Wolfram syndrome 2
Caenorhabditis elegans, Alliance of Genome Resources disease annotations

An autosomal recessive neurodegenerative disorder characterized by diabetes mellitus, high frequency sensorineural hearing loss, optic atrophy or neuropathy, and defective platelet aggregation resulting in peptic ulcer bleeding. It has material basis in autosomal recessive inheritance of homozygous or compound heterozygous mutation in the CISD2 gene on chromosome 4q24.

Identifier: DOID:0110630
Synonyms: CISD2-RELATED CONDITION; WFS2
Parent terms: is a autosomal recessive disease; is a sensorineural hearing loss; is a Wolfram syndrome; is a mitochondrial metabolism disease; is a Premature Aging
Evidence codes: IEA electronic annotation

Associated genes (1):
- cisd-1 (CDGSH iron-sulfur domain-containing protein 2 homologue;Iron-binding zinc finger CDGSH type domain-containing protein): implicated via orthology, IEA based on CISD2 (Hsa)
